# carotid artery occlusion

Organism: Rattus norvegicus
Source: Rat Genome Database disease ontology annotations
Evidence codes: ISO sequence orthology

Genes annotated directly (1):
- Dab2ip (DAB2 interacting protein): ISO PMID:31619063

Identifier: DOID:807
Synonyms: Occlusion and stenosis of carotid artery
Parent terms: is a carotid artery disease; is a occlusion precerebral artery
